microRNA set: PKHD1
Species: Homo sapiens
Database: miEAA, miRTarBase mature

microRNAs (41):
- hsa-miR-1233-5p
- hsa-miR-1236-3p
- hsa-miR-1296-3p
- hsa-miR-1305
- hsa-miR-208a-5p
- hsa-miR-208b-5p
- hsa-miR-2682-3p
- hsa-miR-335-3p
- hsa-miR-4300
- hsa-miR-4323
- hsa-miR-4482-3p
- hsa-miR-4700-3p
- hsa-miR-4727-3p
- hsa-miR-4768-5p
- hsa-miR-552-5p
- hsa-miR-5591-5p
- hsa-miR-574-5p
- hsa-miR-6090
- hsa-miR-617
- hsa-miR-6504-3p
- hsa-miR-6505-3p
- hsa-miR-6515-3p
- hsa-miR-6726-5p
- hsa-miR-6778-5p
- hsa-miR-6781-3p
- hsa-miR-6809-3p
- hsa-miR-6817-3p
- hsa-miR-6819-3p
- hsa-miR-6826-5p
- hsa-miR-6827-5p
- hsa-miR-6833-3p
- hsa-miR-6873-3p
- hsa-miR-6877-3p
- hsa-miR-7110-3p
- hsa-miR-7151-3p
- hsa-miR-759
- hsa-miR-891b
- hsa-miR-892c-3p
- hsa-miR-892c-5p
- hsa-miR-9-3p
- hsa-miR-920
